Organism: Drosophila melanogaster
Source: FlyEnrichr library GO Biological Process 2018
Set type: genes annotated to a Gene Ontology biological process

Genes (17):
CG5065, CG4020, CG12268, CG34342, CG17562, CG10097, CG1441, CG8303, CG17560, CG14893, CG8306, wat, FarO, CG30427, CG4770, CG10096, Sgp

Gene list: wax metabolic process (GO:0010166)
